Organism: Homo sapiens
Source: miEAA, miRWalk GO mature

microRNAs (33):
hsa-miR-103a-3p hsa-miR-10b-5p hsa-miR-124-3p hsa-miR-128-3p hsa-miR-129-5p hsa-miR-132-3p hsa-miR-144-3p hsa-miR-15a-5p hsa-miR-16-5p hsa-miR-17-5p hsa-miR-181a-3p hsa-miR-181a-5p hsa-miR-192-5p hsa-miR-21-5p hsa-miR-23b-3p hsa-miR-24-3p hsa-miR-27b-3p hsa-miR-30a-5p hsa-miR-320a-3p hsa-miR-326 hsa-miR-335-5p hsa-miR-33a-5p hsa-miR-34a-5p hsa-miR-34b-3p hsa-miR-34c-5p
hsa-miR-423-3p hsa-miR-449a hsa-miR-455-3p hsa-miR-615-3p hsa-miR-744-5p hsa-miR-877-3p hsa-miR-9-5p hsa-miR-96-5p

microRNA set: GO0050768 negative regulation of neurogenesis
